Organism: Drosophila melanogaster
Source: Alliance of Genome Resources disease annotations
Evidence codes: IEA electronic annotation

Associated genes (1):
- wupA (wings up A): implicated via orthology, IEA based on TNNI2 (Hsa)

Disease: distal arthrogryposis type 2B1
A distal arthrogryposis type 2B that has material basis in heterozygous mutation in the TNNI2 gene on chromosome 11p15.5.
Identifier: DOID:0111600
Synonyms: DA2B1; TNNI2-related condition
Parent terms: is a autosomal dominant disease; is a distal arthrogryposis type 2B
